ZMYND12 (Homo sapiens): relations recorded in curated interaction databases

ZMYND12 interacts with ABI2 (IntAct/BioGRID) [PMID 32296183]; AIRIM (IntAct/BioGRID) [PMID 32296183]; ARHGAP8 (IntAct/BioGRID) [PMID 32296183]; ARMC8 (IntAct/BioGRID) [PMID 32296183]; ATOSB (IntAct/BioGRID) [PMID 32296183]; BMAL1 (IntAct/BioGRID) [PMID 32296183]; CCDC116 (IntAct/BioGRID) [PMID 32296183]; CCDC24 (IntAct/BioGRID) [PMID 32296183]; CHCHD2 (IntAct/BioGRID) [PMID 32296183]; CWF19L2 (IntAct/BioGRID) [PMID 32296183]; DMRT3 (IntAct/BioGRID) [PMID 32296183]; EVX2 (IntAct/BioGRID) [PMID 32296183]; FAM222B (IntAct/BioGRID) [PMID 32296183]; FAM50B (IntAct/BioGRID) [PMID 32296183]; FAM90A1 (IntAct/BioGRID) [PMID 32296183]; GPKOW (IntAct/BioGRID) [PMID 32296183]; GSTZ1 (IntAct/BioGRID) [PMID 32296183]; HAPLN2 (IntAct/BioGRID) [PMID 32296183]; HDAC4 (IntAct/BioGRID) [PMID 32296183]; HOXB5 (IntAct/BioGRID) [PMID 32296183]; HOXC9 (IntAct/BioGRID) [PMID 32296183]; HR (IntAct/BioGRID) [PMID 32296183]; HSF4 (IntAct/BioGRID) [PMID 32296183]; ILF2 (IntAct/BioGRID) [PMID 32296183]; INCA1 (IntAct/BioGRID) [PMID 32296183].
ZMYND12 interacts with KANK2 (IntAct/BioGRID) [PMID 32296183]; LENG1 (IntAct/BioGRID) [PMID 32296183]; LMO2 (IntAct/BioGRID) [PMID 32296183]; LMO4 (IntAct/BioGRID) [PMID 32296183]; MAD2L2 (IntAct/BioGRID) [PMID 32296183]; MNS1 (IntAct/BioGRID) [PMID 32296183]; MOAP1 (IntAct/BioGRID) [PMID 32296183]; MSGN1 (IntAct/BioGRID) [PMID 32296183]; MSRB3 (IntAct/BioGRID) [PMID 32296183]; NAB2 (IntAct/BioGRID) [PMID 32296183]; NUDT22 (IntAct/BioGRID) [PMID 32296183]; ONECUT3 (IntAct/BioGRID) [PMID 32296183]; PATL1 (IntAct/BioGRID) [PMID 32296183]; PICK1 (IntAct/BioGRID) [PMID 32296183]; POM121 (IntAct/BioGRID) [PMID 32296183]; POM121C (BioGRID) [PMID 32296183]; POU6F2 (IntAct/BioGRID) [PMID 32296183]; PPP1R18 (IntAct/BioGRID) [PMID 32296183]; PRKAA2 (IntAct/BioGRID) [PMID 32296183]; PRR35 (IntAct/BioGRID) [PMID 32296183]; PRR5-ARHGAP8 (BioGRID) [PMID 32296183]; PRR5L (IntAct/BioGRID) [PMID 32296183]; PSMB8 (IntAct/BioGRID) [PMID 32296183]; QARS1 (IntAct/BioGRID) [PMID 32296183]; RIPPLY1 (IntAct/BioGRID) [PMID 32296183].
ZMYND12 interacts with RUSC1 (IntAct/BioGRID) [PMID 32296183]; SAMD11 (IntAct/BioGRID) [PMID 32296183]; SAXO1 (IntAct/BioGRID) [PMID 32296183]; SAXO4 (IntAct/BioGRID) [PMID 32296183]; SCNM1 (IntAct/BioGRID) [PMID 32296183]; SDCBP (IntAct/BioGRID) [PMID 32296183]; SEC14L4 (IntAct/BioGRID) [PMID 32296183]; SH2D4A (IntAct/BioGRID) [PMID 32296183]; SHC3 (IntAct/BioGRID) [PMID 32296183]; SMARCD1 (IntAct/BioGRID) [PMID 32296183]; SMG9 (IntAct/BioGRID) [PMID 32296183]; SOHLH1 (IntAct/BioGRID) [PMID 32296183]; SPG21 (IntAct/BioGRID) [PMID 32296183]; SPRED1 (IntAct) [PMID 32814053]; STRA8 (IntAct/BioGRID) [PMID 32296183]; TEKT4 (IntAct/BioGRID) [PMID 32296183]; TEKT5 (IntAct/BioGRID) [PMID 32296183]; TEPSIN (IntAct/BioGRID) [PMID 32296183]; TFAP2D (IntAct/BioGRID) [PMID 32296183]; THOC1 (IntAct/BioGRID) [PMID 32296183]; THRSP (IntAct/BioGRID) [PMID 32296183]; TLE5 (IntAct/BioGRID) [PMID 32296183]; TSEN54 (IntAct/BioGRID) [PMID 32296183]; TSSK3 (IntAct/BioGRID) [PMID 32296183]; TTC29 (IntAct/BioGRID) [PMID 32296183].
ZMYND12 interacts with TXN2 (IntAct/BioGRID) [PMID 32296183]; TYMP (IntAct/BioGRID) [PMID 32296183]; UBB (BioGRID) [PMID 33961781]; UNC5CL (IntAct/BioGRID) [PMID 32296183]; VEZF1 (IntAct/BioGRID) [PMID 32296183]; VPS37C (IntAct/BioGRID) [PMID 32296183]; ZNF148 (IntAct/BioGRID) [PMID 32296183]; ZNF414 (IntAct/BioGRID) [PMID 32296183].